PHYSCION
Homo sapiens, Probes & Drugs

Targets (8):
- FUCA1 (alpha-L-fucosidase 1): biochemical pActivity 4.5
- ALDH1A1 (aldehyde dehydrogenase 1 family member A1): biochemical pActivity 4.55
- ELANE (elastase, neutrophil expressed): biochemical pActivity 5.21
- HPGD (15-hydroxyprostaglandin dehydrogenase): biochemical pActivity 4.85
- KDM4E (lysine demethylase 4E): biochemical pActivity 4.45
- ALOX15 (arachidonate 15-lipoxygenase): biochemical pActivity 4.9
- MAPT (microtubule associated protein tau): biochemical pActivity 5.45
- GLA (galactosidase alpha): biochemical pActivity 4.45
